# Arthralgia

Organism: Homo sapiens
Source: Enrichr library DisGeNET
Set type: genes associated with a disease
Resource: https://www.disgenet.org

Genes (127):
- SEPTIN9
- ABCG5 (ATP binding cassette subfamily G member 5)
- ABCG8 (ATP binding cassette subfamily G member 8)
- AIP (AHR interacting HSP90 co-chaperone)
- ANKH (ANKH inorganic pyrophosphate transport regulator)
- ANKRD55 (ankyrin repeat domain 55)
- ASAH1 (N-acylsphingosine amidohydrolase 1)
- ATP7B (ATPase copper transporting beta)
- BAZ1B (bromodomain adjacent to zinc finger domain 1B)
- BRAF (B-Raf proto-oncogene, serine/threonine kinase)
- BTF3P11 (basic transcription factor 3 pseudogene 11)
- C1R (complement C1r)
- C4A (complement C4A (Chido/Rodgers blood group))
- CALCA (calcitonin related polypeptide alpha)
- CAV1 (caveolin 1)
- CCN2 (cellular communication network factor 2)
- CCR1 (C-C motif chemokine receptor 1)
- CCR6 (C-C motif chemokine receptor 6)
- CD247 (CD247 molecule)
- CHST3 (carbohydrate sulfotransferase 3)
- CLIP2 (CAP-Gly domain containing linker protein 2)
- COL11A1 (collagen type XI alpha 1 chain)
- COL11A2 (collagen type XI alpha 2 chain)
- COL2A1 (collagen type II alpha 1 chain)
- COL9A1 (collagen type IX alpha 1 chain)
- COL9A2 (collagen type IX alpha 2 chain)
- COL9A3 (collagen type IX alpha 3 chain)
- COMP (cartilage oligomeric matrix protein)
- CRP (C-reactive protein)
- CSF3 (colony stimulating factor 3)
- CTLA4 (cytotoxic T-lymphocyte associated protein 4)
- CXCL8 (C-X-C motif chemokine ligand 8)
- CYP17A1 (cytochrome P450 family 17 subfamily A member 1)
- CYP19A1 (cytochrome P450 family 19 subfamily A member 1)
- CYP27B1 (cytochrome P450 family 27 subfamily B member 1)
- DDB2 (damage specific DNA binding protein 2)
- ELN (elastin)
- EPOR (erythropoietin receptor)
- ERAP1 (endoplasmic reticulum aminopeptidase 1)
- ERCC2 (ERCC excision repair 2, TFIIH core complex helicase subunit)
- ERCC3 (ERCC excision repair 3, TFIIH core complex helicase subunit)
- ERCC4 (ERCC excision repair 4, endonuclease catalytic subunit)
- ERCC5 (ERCC excision repair 5, endonuclease)
- FAS (Fas cell surface death receptor)
- GLA (galactosidase alpha)
- GNPTG (N-acetylglucosamine-1-phosphate transferase subunit gamma)
- GPR101 (G protein-coupled receptor 101)
- GTF2I (general transcription factor IIi)
- GTF2IRD1 (GTF2I repeat domain containing 1)
- HFE (homeostatic iron regulator)
- HGD (homogentisate 1,2-dioxygenase)
- HLA-B (major histocompatibility complex, class I, B)
- HLA-DPB1 (major histocompatibility complex, class II, DP beta 1)
- HLA-DRB1 (major histocompatibility complex, class II, DR beta 1)
- HPGD (15-hydroxyprostaglandin dehydrogenase)
- IL10 (interleukin 10)
- IL12A (interleukin 12A)
- IL12A-AS1 (IL12A antisense RNA 1)
- IL1RN (interleukin 1 receptor antagonist)
- IL23R (interleukin 23 receptor)
- IL2RA (interleukin 2 receptor subunit alpha)
- IL2RB (interleukin 2 receptor subunit beta)
- IL6 (interleukin 6)
- IRF5 (interferon regulatory factor 5)
- JAK2 (Janus kinase 2)
- KLRC4 (killer cell lectin like receptor C4)
- LACC1 (laccase domain multifunctional purine nucleosidase 1)
- LIMK1 (LIM domain kinase 1)
- LPIN2 (lipin 2)
- MAFB (MAF bZIP transcription factor B)
- MATN3 (matrilin 3)
- MEFV (MEFV innate immunity regulator, pyrin)
- MFN2 (mitofusin 2)
- MIF (macrophage migration inhibitory factor)
- MMP2 (matrix metallopeptidase 2)
- MMP3 (matrix metallopeptidase 3)
- MMP8 (matrix metallopeptidase 8)
- MMP9 (matrix metallopeptidase 9)
- MPL (MPL proto-oncogene, thrombopoietin receptor)
- MSMO1 (methylsterol monooxygenase 1)
- MT-CO2 (mitochondrially encoded cytochrome c oxidase II)
- MVK (mevalonate kinase)
- NLRC4 (NLR family CARD domain containing 4)
- NLRP12 (NLR family pyrin domain containing 12)
- NLRP3 (NLR family pyrin domain containing 3)
- NOD2 (nucleotide binding oligomerization domain containing 2)
- NOTCH2 (notch receptor 2)
- OTULIN (OTU deubiquitinase with linear linkage specificity)
- PHEX (phosphate regulating endopeptidase X-linked)
- PIGT (phosphatidylinositol glycan anchor biosynthesis class T)
- PLCG2 (phospholipase C gamma 2)
- PRKCD (protein kinase C delta)
- PRTN3 (proteinase 3)
- PSMB8 (proteasome 20S subunit beta 8)
- PSTPIP1 (proline-serine-threonine phosphatase interacting protein 1)
- PTGS2 (prostaglandin-endoperoxide synthase 2)
- PTH1R (parathyroid hormone 1 receptor)
- PTPN2 (protein tyrosine phosphatase non-receptor type 2)
- PTPN22 (protein tyrosine phosphatase non-receptor type 22)
- RFC2 (replication factor C subunit 2)
- RNU4ATAC (RNA, U4atac small nuclear)
- SFRP4 (secreted frizzled related protein 4)
- SLC26A2 (solute carrier family 26 member 2)
- SLC40A1 (solute carrier family 40 member 1)
- SLCO2A1 (solute carrier organic anion transporter family member 2A1)
- STAT4 (signal transducer and activator of transcription 4)
- TBL2 (transducin beta like 2)
- TET2 (tet methylcytosine dioxygenase 2)
- TFR2 (transferrin receptor 2)
- TIMP4 (TIMP metallopeptidase inhibitor 4)
- TLR4 (toll like receptor 4)
- TNF (tumor necrosis factor)
- TNFRSF11A (TNF receptor superfamily member 11a)
- TNFRSF11B (TNF receptor superfamily member 11b)
- TNFRSF1A (TNF receptor superfamily member 1A)
- TNXB (tenascin XB)
- TRAPPC2 (trafficking protein particle complex subunit 2)
- TREM2 (triggering receptor expressed on myeloid cells 2)
- TREX1 (three prime repair exonuclease 1)
- TRPS1 (transcriptional repressor GATA binding 1)
- TYK2 (tyrosine kinase 2)
- TYROBP (transmembrane immune signaling adaptor TYROBP)
- UBAC2 (UBA domain containing 2)
- VCP (valosin containing protein)
- VDR (vitamin D receptor)
- XPA (XPA, DNA damage recognition and repair factor)
- XPC (XPC complex subunit, DNA damage recognition and repair factor)
